Organism: Caenorhabditis elegans
Source: Gene Ontology annotations
Aspect: molecular function
Evidence codes: IDA direct assay; IEA electronic annotation; TAS traceable author statement

Genes annotated directly (3):
- cup-4 (Acetylcholine receptor-like protein cup-4): enables, TAS PMID:15936276; IEA
- tmc-1 (Transmembrane channel-like protein 1): enables, IDA PMID:23364694
- unc-105 (Degenerin-like protein unc-105): enables, IDA PMID:9655510; IEA

Genes annotated directly: enables, IEA (148):
- kvs-2 (BTB domain-containing protein)
- mod-1
- lgc-57 (Glycine receptor subunit beta-type 4)
- acr-9 (AcetylCholine Receptor)
- acr-19 (AcetylCholine Receptor)
- lgc-56
- lgc-51
- glr-3 (Glutamate receptor ionotropic, kainate glr-3)
- lgc-47
- lgc-28 (Acetylcholine receptor-like protein cup-4)
- lgc-43 (Neurotransmitter-gated ion-channel ligand-binding domain-containing protein)
- lgc-1 (Neur_chan_LBD domain-containing protein)
- kqt-3
- lgc-25 (Acetylcholine receptor-like protein cup-4)
- kvs-1 (BTB domain-containing protein)
- exp-1 (Gamma-aminobutyric acid receptor exp-1)
- lgc-24 (Acetylcholine receptor-like protein cup-4)
- avr-15 (Ig-like domain-containing protein;Neurotransmitter-gated ion-channel transmembrane domain-containing protein)
- exp-2 (BTB domain-containing protein)
- ocr-1 (ANK_REP_REGION domain-containing protein;Ion transport domain-containing protein)
- lgc-20 (Neurotransmitter-gated ion-channel ligand-binding domain-containing protein)
- lgc-58
- lgc-32 (Neurotransmitter-gated ion-channel ligand-binding domain-containing protein)
- che-6 (Cyclic nucleotide-binding domain-containing protein)
- unc-38 (Acetylcholine receptor subunit alpha-type unc-38)
- lgc-11 (Neur_chan_LBD domain-containing protein)
- lgc-9 (Neurotransmitter-gated ion-channel ligand binding domain protein)
- pbo-6
- ocr-4 (Ion transport domain-containing protein)
- gtl-2 (LSDAT_euk domain-containing protein)
- kqt-1
- lgc-6 (Neurotransmitter-gated ion-channel ligand-binding domain-containing protein)
- shk-1
- lgc-55
- acr-14 (AcetylCholine Receptor)
- glc-4
- kvs-4
- lgc-31 (Neur_chan_memb domain-containing protein;Neurotransmitter-gated ion-channel transmembrane domain-containing protein)
- tax-4
- glr-5 (GLutamate Receptor family (AMPA))
- unc-8 (Degenerin unc-8)
- mec-4 (Degenerin mec-4)
- trpl-4 (Ion transport domain-containing protein)
- nca-2 (Ion transport domain-containing protein)
- acr-11 (AcetylCholine Receptor)
- glr-2 (Glutamate receptor 2)
- lgc-10 (Neur_chan_LBD domain-containing protein)
- lgc-7
- acr-3 (Acetylcholine receptor subunit beta-type acr-3)
- mec-10 (Degenerin mec-10)
- acr-21 (AcetylCholine Receptor)
- trpa-1
- gab-1 (Gamma-aminobutyric acid receptor subunit beta)
- nmr-2 (Ionotropic glutamate receptor C-terminal domain-containing protein;PBPe domain-containing protein)
- lgc-50
- lgc-12
- lgc-15 (Neurotransmitter-gated ion-channel ligand-binding domain-containing protein)
- acr-2 (Acetylcholine receptor subunit beta-type acr-2)
- unc-77
- acc-1
- shw-3 (BTB domain-containing protein)
- acr-5 (Acetylcholine receptor subunit alpha-type acr-5)
- lgc-30 (Neurotransmitter-gated ion-channel ligand-binding domain-containing protein)
- deg-3 (Acetylcholine receptor subunit alpha-type deg-3)
- avr-14 (Ig-like domain-containing protein;Neurotransmitter-gated ion-channel ligand-binding domain-containing protein)
- acr-16 (Acetylcholine receptor subunit alpha-type acr-16)
- cng-3 (Cyclic nucleotide-binding domain-containing protein)
- acc-3
- lgc-18 (Neurotransmitter-gated ion-channel ligand-binding domain-containing protein)
- acr-15 (Acetylcholine receptor subunit alpha-type acr-15)
- acr-18 (AcetylCholine Receptor)
- glc-1
- acr-25 (AcetylCholine Receptor)
- glc-2
- shw-1 (BTB domain-containing protein)
- eat-2 (Neuronal acetylcholine receptor subunit eat-2)
- lgc-19 (Neur_chan_memb domain-containing protein;Neurotransmitter-gated ion-channel ligand-binding domain-containing protein)
- ocr-2 (Ion transport domain-containing protein)
- lgc-23 (Acetylcholine receptor-like protein cup-4)
- egl-2
- lgc-36
- kqt-2 (Ion transport domain-containing protein)
- lgc-42
- acr-20 (AcetylCholine Receptor)
- egl-36
- unc-63 (Acetylcholine receptor subunit alpha-type unc-63)
- acc-2
- des-2 (Acetylcholine receptor DES-2-like protein;Acetylcholine receptor subunit alpha-type des-2)
- egl-19
- lgc-40
- pbo-5
- lgc-39
- acr-6 (AcetylCholine Receptor)
- lgc-44 (Neur_chan_LBD domain-containing protein)
- shl-1 (BTB domain-containing protein)
- glr-1 (Glutamate receptor 1)
- glr-6 (Glutamate receptor ionotropic, kainate 2;Ionotropic glutamate receptor C-terminal domain-containing protein)
- lgc-37
- lgc-46
- lgc-48
- unc-2
- lgc-45
- acr-24 (AcetylCholine Receptor)
- acr-17 (AcetylCholine Receptor;Neur_chan_memb domain-containing protein)
- unc-29 (Acetylcholine receptor subunit beta-type unc-29)
- lgc-26 (Acetylcholine receptor-like protein cup-4)
- cng-2 (Cyclic nucleotide-binding domain-containing protein)
- acr-10 (AcetylCholine Receptor)
- glr-7 (GLutamate Receptor family (AMPA))
- lgc-35 (Gamma-aminobutyric acid receptor subunit beta)
- lgc-27 (Neurotransmitter-gated ion-channel ligand-binding domain-containing protein)
- lgc-34 (Neurotransmitter-gated ion-channel ligand-binding domain-containing protein)
- del-1
- kvs-3 (BTB domain-containing protein)
- lgc-5 (Neurotransmitter-gated ion-channel ligand-binding domain-containing protein)
- lgc-53 (Neur_chan_memb domain-containing protein)
- lgc-29 (Neurotransmitter-gated ion-channel ligand-binding domain-containing protein)
- lgc-49
- lgc-38 (Gamma-aminobutyric acid receptor subunit beta)
- trp-2
- lgc-13 (Neurotransmitter-gated ion-channel ligand-binding domain-containing protein)
- lgc-41
- lgc-22 (ShKT domain-containing protein)
- deg-1 (Degenerin deg-1)
- lgc-17 (Neurotransmitter-gated ion-channel ligand-binding domain-containing protein)
- acr-23 (Acetylcholine receptor monepantel-1;Betaine receptor acr-23)
- tax-2 (Cyclic nucleotide-binding domain-containing protein)
- lev-1 (Acetylcholine receptor subunit beta-type lev-1)
- trpl-3 (Ion transport domain-containing protein)
- lgc-4
- lgc-16 (Neurotransmitter-gated ion-channel ligand-binding domain-containing protein)
- gon-2
- lgc-52
- lgc-21 (Neurotransmitter-gated ion-channel ligand-binding domain-containing protein)
- acr-7 (Acetylcholine receptor subunit alpha-type acr-7)
- lgc-14 (Neurotransmitter-gated ion-channel ligand-binding domain-containing protein)
- ocr-3 (Ion transport domain-containing protein)
- slo-1
- acr-8 (AcetylCholine Receptor)
- unc-103
- acc-4
- itr-1 (Inositol 1,4,5-trisphosphate receptor itr-1)
- asic-1 (Degenerin-like protein asic-1)
- lev-8 (AcetylCholine Receptor)
- kvs-5 (BTB domain-containing protein)
- lgc-54
- unc-68 (Ryanodine receptor)
- lgc-8

Further genes annotated to more specific terms (180):
acd-1, acd-2, acd-3, acd-4, acd-5, asb-1, asb-2, asg-1, asg-2, asic-2, atp-1, atp-2, atp-3, atp-5, atp-6, B0310.1, best-1, best-10, best-11, best-12, best-13, best-14, best-15, best-16, best-17,
best-18, best-19, best-2, best-20, best-21, best-22, best-23, best-24, best-25, best-26, best-3, best-4, best-5, best-6, best-7, best-8, best-9, C09B9.85, ccb-1, ccb-2, ced-11, clh-1, clh-2, clh-3, clh-4,
clhm-1, cng-1, degl-1, degl-2, degt-1, del-10, del-3, del-4, del-5, del-6, del-7, del-8, del-9, delm-1, delm-2, egas-1, egas-2, egas-3, egas-4, egl-23, exc-4, exl-1, F13B12.3, F17C8.6, F22B5.10,
F58F12.1, flr-1, glr-4, glr-8, gphr-1, gphr-2, gtl-1, hpo-18, irk-1, irk-2, irk-3, K11H12.8, kcnl-1, kcnl-2, kcnl-3, kcnl-4, lgc-33, lov-1, M03F8.6, mcu-1, ncx-4, ncx-5, ooc-3, orai-1, otpl-1,
otpl-2, otpl-3, otpl-4, otpl-5, otpl-6, otpl-7, otpl-8, pept-3, pezo-1, pkd-2, R04F11.2, R05D3.6, R53.4, slo-2, spe-41, stg-1, sup-9, T25F10.4, T26E3.7, tag-120, tag-180, tmbi-4, tmc-2, tric-1B.1, tric-1B.2,
trp-1, trp-4, trpl-2, ttyh-1, twk-1, twk-10, twk-11, twk-12, twk-13, twk-14, twk-16, twk-18, twk-2, twk-21, twk-22, twk-23, twk-24, twk-25, twk-26, twk-28, twk-29, twk-3, twk-30, twk-31, twk-32,
twk-33, twk-34, twk-35, twk-36, twk-37, twk-39, twk-4, twk-40, twk-42, twk-43, twk-44, twk-45, twk-46, twk-47, twk-48, twk-49, twk-5, twk-6, twk-7, twk-8, twk-9, unc-36, unc-58, unc-80, vdac-1,
xbx-6, Y42H9AR.2, Y69A2AR.18, ZC262.5, ZK867.2

GO term: monoatomic ion channel activity
Enables the facilitated diffusion of a monoatomic ion (by an energy-independent process) by passage through a transmembrane aqueous pore or channel without evidence for a carrier-mediated mechanism. May be either selective (it enables passage of a specific ion only) or non-selective (it enables passage of two or more ions of same charge but different size).
Identifier: GO:0005216
Parent terms: is a monoatomic ion transmembrane transporter activity; is a channel activity
Child terms with annotated genes: voltage-gated monoatomic ion channel activity (84); monoatomic anion channel activity (49); monoatomic cation channel activity (211); mechanosensitive monoatomic ion channel activity (3); ligand-gated monoatomic ion channel activity (161); temperature-gated ion channel activity (2)
